# ABpr(WBbt:0006422)

Organism: Caenorhabditis elegans
Source: WormEnrichr library Anatomic Associations WormBase 2018
Set type: genes associated with an anatomical structure

Genes (10):
- ftt-2 (14-3-3 domain-containing protein;14-3-3-like protein 2)
- inx-3 (Innexin-3)
- mes-3 (Polycomb protein mes-3)
- mom-2 (Protein mom-2)
- mrg-1 (Mortality factor related protein 1)
- nhr-2 (Nuclear hormone receptor family member nhr-2)
- plp-1 (Transcriptional activator plp-1)
- scc-1 (Sister chromatid cohesion protein 1)
- sun-1 (Sun domain-containing protein 1)
- ten-1 (EGF-like domain-containing protein;Teneurin-1;Tox-GHH domain-containing protein)
